negative regulation of adenylate cyclase-activating G protein-coupled receptor signaling pathway
Gallus gallus, Gene Ontology annotations

Any process that stops, prevents or reduces the frequency, rate or extent of an adenylate cyclase-activating G protein-coupled receptor signaling pathway.

Identifier: GO:0106072
Synonyms: negative regulation of adenylate cyclase-activating G-protein coupled receptor signaling pathway
Parent terms: is a negative regulation of G protein-coupled receptor signaling pathway; is a regulation of adenylate cyclase-activating G protein-coupled receptor signaling pathway
Regulates: negatively regulates adenylate cyclase-activating G protein-coupled receptor signaling pathway
Child terms with annotated genes: negative regulation of adenylate cyclase-activating adrenergic receptor signaling pathway (1)
Aspect: biological process
Evidence codes: IEA electronic annotation

Genes annotated directly: involved in, IEA (4):
MGRN1, PDE4D, ASIP, PDE3A

Further genes annotated to more specific terms (1):
ATP2B4
